amyotrophic lateral sclerosis type 10
Rattus norvegicus, Alliance of Genome Resources disease annotations

An amyotrophic lateral sclerosis that has material basis in mutation in the TARDBP gene on chromosome 1.

Identifier: DOID:0060201
Synonyms: ALS10; amyotrophic lateral sclerosis 10; AMYOTROPHIC LATERAL SCLEROSIS 10 WITH OR WITHOUT FRONTOTEMPORAL DEMENTIA
Parent terms: is a amyotrophic lateral sclerosis
Evidence codes: IEA electronic annotation

Associated genes (3):
- Tardbp (TAR DNA binding protein): implicated via orthology, IEA based on TARDBP (Hsa), TBPH (Dme), Tardbp (Mmu), tdp-1 (Cel)
- Atxn2 (ataxin 2): implicated via orthology, IEA based on ATXN2 (Hsa)
- Sod1 (superoxide dismutase 1): implicated via orthology, IEA based on SOD1 (Hsa)
